Organism: Homo sapiens
Source: Harmonizome dataset GO Biological Process Annotations 2025
Set type: biological process
Association: gene-biological process associations from curated gene annotations
Measurement: association by literature curation

Genes (64):
- ZNF423 (zinc finger protein 423)
- NR1H2 (nuclear receptor subfamily 1 group H member 2)
- HOXC10 (homeobox C10)
- TRAP1 (TNF receptor associated protein 1)
- NRDC (nardilysin convertase)
- IL15 (interleukin 15)
- ADAM17 (ADAM metallopeptidase domain 17)
- ABHD6 (abhydrolase domain containing 6, acylglycerol lipase)
- ZDHHC7 (zDHHC palmitoyltransferase 7)
- PCTP (phosphatidylcholine transfer protein)
- RBPJ (recombination signal binding protein for immunoglobulin kappa J region)
- TFE3 (transcription factor binding to IGHM enhancer 3)
- STK11 (serine/threonine kinase 11)
- SIRT2 (sirtuin 2)
- APOC2 (apolipoprotein C2)
- PINK1 (PTEN induced kinase 1)
- APOC1 (apolipoprotein C1)
- BRCA1 (BRCA1 DNA repair associated)
- FOXC2 (forkhead box C2)
- MAP2K6 (mitogen-activated protein kinase kinase 6)
- PLCL1 (phospholipase C like 1 (inactive))
- ALDH1A1 (aldehyde dehydrogenase 1 family member A1)
- WNT10B (Wnt family member 10B)
- NR1D1 (nuclear receptor subfamily 1 group D member 1)
- LNPEP (leucyl and cystinyl aminopeptidase)
- ACOT13 (acyl-CoA thioesterase 13)
- BMAL1 (basic helix-loop-helix ARNT like 1)
- ACOT11 (acyl-CoA thioesterase 11)
- DDIT3 (DNA damage inducible transcript 3)
- ACVR2B (activin A receptor type 2B)
- NOVA1 (NOVA alternative splicing regulator 1)
- DOCK7 (dedicator of cytokinesis 7)
- IL1B (interleukin 1 beta)
- CIDEA (cell death inducing DFFA like effector a)
- LGR4 (leucine rich repeat containing G protein-coupled receptor 4)
- RHEB (Ras homolog, mTORC1 binding)
- QKI (QKI, KH domain containing RNA binding)
- PAX2 (paired box 2)
- PLCL2 (phospholipase C like 2)
- NR1H3 (nuclear receptor subfamily 1 group H member 3)
- PRKN (parkin RBR E3 ubiquitin protein ligase)
- PLIN5 (perilipin 5)
- CCDC3 (coiled-coil domain containing 3)
- ARRDC3 (arrestin domain containing 3)
- SIRT5 (sirtuin 5)
- TLE3 (TLE family member 3, transcriptional corepressor)
- LAMA4 (laminin subunit alpha 4)
- ACTN3 (actinin alpha 3)
- NOVA2 (NOVA alternative splicing regulator 2)
- IP6K1 (inositol hexakisphosphate kinase 1)
- ADIPOQ (adiponectin, C1Q and collagen domain containing)
- MMP3 (matrix metallopeptidase 3)
- NOTCH1 (notch receptor 1)
- FLCN (folliculin)
- RB1 (RB transcriptional corepressor 1)
- PGAM5 (PGAM family member 5, mitochondrial serine/threonine protein phosphatase)
- TLR4 (toll like receptor 4)
- NPRL3 (NPR3 like, GATOR1 complex subunit)
- ID1 (inhibitor of DNA binding 1)
- APOC3 (apolipoprotein C3)
- TFAP2A (transcription factor AP-2 alpha)
- IL18R1 (interleukin 18 receptor 1)
- ADAMTS5 (ADAM metallopeptidase with thrombospondin type 1 motif 5)
- ATF4 (activating transcription factor 4)

Gene list: negative regulation of metabolic process
Any process that stops, prevents, or reduces the frequency, rate or extent of the chemical reactions and pathways within a cell or an organism. (Gene Ontology, GO_0009892)
Link: http://amigo.geneontology.org/amigo/term/GO:0009892
